Organism: Xenopus tropicalis
Source: Alliance of Genome Resources disease annotations
Evidence codes: IEA electronic annotation

Associated genes (20):
- atxn1l (ataxin 1-like): implicated via orthology, IEA based on Atx-1 (Dme)
- atxn2 (ataxin 2): implicated via orthology, IEA based on atx-2 (Cel)
- atxn2l (ataxin 2-like): implicated via orthology, IEA based on atx-2 (Cel)
- atxn3 (ataxin 3): implicated via orthology, IEA based on ATXN3 (Hsa)
- atxn7 (ataxin 7): implicated via orthology, IEA based on ATXN7 (Hsa)
- cacna1g (calcium channel, voltage-dependent, T type, alpha 1G subunit): implicated via orthology, IEA based on CACNA1G (Hsa)
- itpr1 (inositol 1,4,5-trisphosphate receptor type 1): implicated via orthology, IEA based on Itpr (Dme)
- itpr2 (inositol 1,4,5-trisphosphate receptor, type 2): implicated via orthology, IEA based on Itpr (Dme)
- itpr3 (inositol 1,4,5-trisphosphate receptor, type 3): implicated via orthology, IEA based on Itpr (Dme)
- LOC100497714 (potassium voltage-gated channel subfamily C member 1): implicated via orthology, IEA based on KCNC3 (Hsa)
- nptx1 (neuronal pentraxin 1): implicated via orthology, IEA based on NPTX1 (Hsa)
- ppp2r2a (protein phosphatase 2 regulatory subunit B, alpha): implicated via orthology, IEA based on tws (Dme)
- ppp2r2b (protein phosphatase 2 regulatory subunit B, beta): implicated via orthology, IEA based on PPP2R2B (Hsa), tws (Dme)
- ppp2r2c (protein phosphatase 2 regulatory subunit B, gamma): implicated via orthology, IEA based on tws (Dme)
- ppp2r2d (protein phosphatase 2 regulatory subunit B, delta): implicated via orthology, IEA based on tws (Dme)
- rab3a (RAB3A, member RAS oncogene family): implicated via orthology, IEA based on RAB3A (Hsa)
- samd9l (sterile alpha motif domain containing 9-like): implicated via orthology, IEA based on SAMD9L (Hsa)
- tbp (TATA-box binding protein): implicated via orthology, IEA based on TBP (Hsa)
- thap11 (THAP domain containing 11): implicated via orthology, IEA based on THAP11 (Hsa)
- top1mt (DNA topoisomerase I mitochondrial): implicated via orthology, IEA based on TOP1MT (Hsa)

Further genes annotated to more specific terms (48):
stub1, tardbp, cacna1a, elovl5, tgm6, th, camta1, pdyn, becn1, zfhx3, sptbn4, mme, ttbk2, atxn10, grm1, sptbn2, sptbn1, bean1, fgf14, atxn7l1, gfpt2, slc18a2, LOC100494223, kars1, eef2.2,
dnmt1, afg3l2, nop56, elovl4, rere, dab1, fat2, tbpl2, sptb, vps11, zfhx4, prkcg, ccdc88c, kcnd3, pld3, pum1, pnpt1, eef2, trpc3, gfpt1, zfhx2, atn1, tgm3l.4

Disease: autosomal dominant cerebellar ataxia
A cerebellar ataxia that has material basis in autosomal dominant inheritance.
Identifier: DOID:1441
Parent terms: is a autosomal dominant disease; is a cerebellar ataxia
Child terms with annotated genes: spinocerebellar ataxia 5 (4); spinocerebellar ataxia 2 (2); spinocerebellar ataxia 6 (1); spinocerebellar ataxia 4 (3); spinocerebellar ataxia 7 (2); spinocerebellar ataxia 10 (1); spinocerebellar ataxia 11 (1); spinocerebellar ataxia 12 (1); spinocerebellar ataxia 13 (1); spinocerebellar ataxia 14 (1); spinocerebellar ataxia 15 (1); spinocerebellar ataxia 17 (2); autosomal dominant cerebellar ataxia, deafness and narcolepsy (1); spinocerebellar ataxia 19/22 (1); spinocerebellar ataxia 23 (1); spinocerebellar ataxia 25 (1); spinocerebellar ataxia 26 (2); spinocerebellar ataxia 27A (1); spinocerebellar ataxia 28 (1); spinocerebellar ataxia 29 (1); spinocerebellar ataxia 31 (2); spinocerebellar ataxia 34 (1); spinocerebellar ataxia 35 (2); spinocerebellar ataxia 36 (1); spinocerebellar ataxia 37 (1); spinocerebellar ataxia 38 (1); spinocerebellar ataxia 40 (1); hypomyelinating leukoencephalopathy (2); nonprogressive cerebellar ataxia with mental retardation (1); dentatorubral-pallidoluysian atrophy (2); spinocerebellar ataxia 27B (1); spinocerebellar ataxia 44 (1); spinocerebellar ataxia 45 (1); spinocerebellar ataxia 46 (1); cerebellar ataxia type 42 (1); cerebellar ataxia type 47 (1); cerebellar ataxia type 41 (1); cerebellar ataxia type 43 (1); cerebellar ataxia type 48 (1); Machado-Joseph disease (7)
